Golgi medial cisterna membrane
Sus scrofa, Gene Ontology annotations

The lipid bilayer surrounding any of the thin, flattened compartments that form the medial portion of the Golgi complex.

Identifier: GO:1990675
Synonyms: Golgi apparatus medial cisterna membrane; medial-Golgi cisterna membrane
Parent terms: is a Golgi cisterna membrane; part of Golgi medial cisterna
Aspect: cellular component
Evidence codes: IEA electronic annotation; ISS sequence or structural similarity

Genes annotated directly (1):
- ST3GAL1 (ST3 beta-galactoside alpha-2,3-sialyltransferase 1): located in, IEA; ISS
